Transcription factor: ZNF232 (zinc finger protein 232)
Species: Homo sapiens
Database: ChEA3 tissue library, pancreas
Content: genes co-expressed with the factor in samples of this tissue

Co-expressed genes (300):
DNAAF2, RBM7, C1orf174, TMEM237, EXTL2, PACC1, DENND10, RAMAC, METTL18, RCN2, CNEP1R1, METTL9, TGDS, RNF34, PSMA4, SRP9, SAAL1, COQ5, RMND1, TAF11, GLMN, RWDD3, TBC1D7, COA6, AGBL3,
WASF1, ILF2, PSMB5, SUMO1, NDUFAF7, STMN1, PPIE, SNRNP40, GLRX2, SIRAL1, GEMIN2, PRPSAP2, AKNAD1, HAUS1, PSMA1, DCPH1, ZNF670, DYRK4, B3GAT2, DNAJC8, GON7, TPI1, MLLT11, CDIN1, NDUFAF4,
TIMCC, HSBP1, TRIAP1, MIR1915HG, STRBP, TADA1, SIRT4, RPS7P10, WARS2, RPL5P17, PSMC6, RPP30, UBE2N, SNAPIN, EXOSC8, CDC123, MRPL46, BMS1P8, UBL7, SNX7, TXNDC12, MPHOSPH6, GCSH, HNRNPLL, TIMM22,
AASDHPPT, GPN3, NSL1, IL1RAPL1, TIGAR, GLOD4, SUV39H2, ECI2, CRIPTO, CIAO2A, PRCP, RTRAF, FKBP3, C14orf119, XRCC4, ERCC8, PARD6G, DCTPP1, TIPRL, INTS14, LIPT2, DUSP12, NAE1, PSMD4, ADH5,
ZNF286B, CCNG1, SARNP, ECHS1, PBDC1, FXN, AFG2B, SKIC8, RPA2, HMGN1, RNASEH1, MAD2L2, MED31, METTL2A, DCUN1D5, RP11-367G18.2, PSMB6, BTF3L4, RPS4XP1, PRDX3, ASF1A, RP11-119F7.3, CACYBP, THYN1, RP11-157G21.2,
GSTO1, RLIG1, NSMCE4A, TRIT1, TMPOP2, ELP5, VDAC2, EMC8, ATP5PB, CIAPIN1, BCL10, RARS2, POLR2G, NFYB, RP11-466F5.9, NPM1P39, RAP2C, ITGAE, GGPS1, PSMA5, C1orf52, MMACHC, SFR1, PYM1, DERA,
FDXACB1, RSPRY1, ALG6, SLN, GTF2H2B, RIDA, SIKE1, HDAC2, YEATS4, TCEAL9, TAF12, MDGA2, MRPS7, PANK1, AC005480.1, MRPL16, SLC25A5, COPS4, DPCD, BAG4, RPS4XP2, TPI1P2, CENPQ, SNRPA1, NARS2,
RP11-334E6.2, PDSS1, TSFM, COPS3, MRPS15, MACROH2A2, RP11-112N23.1, MRPS31, NUDT6, BAMBI, CNIH4, ZNF443, SHLD2P1, TIMM17A, TIMM8B, RPL23AP58, SRSF7, SRSF9, PARK7, UROD, ATG4C, MYCBP, TMEM126A, SRP14, RAB28,
RFC5, SMYD2, TPRKB, EOLA2, NUDT5, BPHL, RPL12P13, RBM8A, ATG5, CTSV, HIKESHI, C4orf46, ID3, PGBD3, SNRNP25, TMEM254, EEF1AKMT1, DIABLO, EIF4A3, AC144530.1, SUCLG1, HEBP1, PSMD10, CNIH1, NGDN,
UBA3, CDC23, HMGB3, RNASEH1P1, SLC35G1, TRIM36, RP11-343H5.4, RPL10P3, COPS8, MRPS9, AP3S1, MRPL9, RP11-561B11.1, KYAT3, NAA35, NUTF2, CASP3, PARS2, UBE2V2, NUP37, NDUFAF1, ZC3HC1, MIX23, CCDC160, YARS2,
PPIL1, MKRN9P, UCHL3, HSD17B7, RPL7P1, PSPH, SLITRK4, SUMO2, PEX3, POMP, ZFP69, CDK8, ATP5F1EP2, TRIML2, TUBA5P, DRG1, ARL6IP6, TAF1A, AC010468.1, RAN, RP11-462L8.2, VRK1, TSACC, VPS72, RPS3P6,
ALG10, AC011043.2, AC011841.1, GPC3, MAIP1, EMC6, DRAM2, BRMS1L, PDCL3, MACIR, TMEM256, TIMM8A, RP1-27O5.3, CHCHD3, CEP19, PRDX6, KPNA2, GGH, KRABD4, ATP5F1A, STAR, RPL34P6, UBBP4, SRSF3, DORIP1
